Disease: Hemimegalencephaly
Species: Homo sapiens
Database: DisGeNET, curated associations
UMLS: C0431391
Class: Disease or Syndrome

Associated genes (6):
- MTOR (mechanistic target of rapamycin kinase): score 0.50; GENOMICS_ENGLAND; 1 papers
- AKT3 (AKT serine/threonine kinase 3): score 0.46; ORPHANET; 1 papers
- PIK3CA (phosphatidylinositol-4,5-bisphosphate 3-kinase catalytic subunit alpha): score 0.45; ORPHANET; 1 papers
- HRAS (HRas proto-oncogene, GTPase): score 0.40; GENOMICS_ENGLAND; 0 papers
- KRAS (KRas proto-oncogene, GTPase): score 0.40; GENOMICS_ENGLAND; 0 papers
- NRAS (NRAS proto-oncogene, GTPase): score 0.40; GENOMICS_ENGLAND; 0 papers
